acyl-CoA hydrolase activity
Pseudomonas aeruginosa PAO1, Gene Ontology annotations

Catalysis of the reaction: an acyl-CoA + H2O = a carboxylate + CoA + H+.

Identifier: GO:0016289
Parent terms: is a thiolester hydrolase activity; is a deacylase activity
Child terms with annotated genes: acetyl-CoA hydrolase activity (1); fatty acyl-CoA hydrolase activity (18); 1,4-dihydroxy-2-naphthoyl-CoA thioesterase activity (5)
Aspect: molecular function
Evidence codes: IBA biological aspect of ancestor; IEA electronic annotation

Genes annotated directly (1):
- PA3753 (hypothetical protein): enables, IBA

Genes annotated directly: enables, IEA (8):
PA5202, PA1593, PA5246, PA1618, PA3971, PA4830, PA0957, pqsE

Further genes annotated to more specific terms (18):
PA2871 tesB PA5371 PA2693 PA4093 PA3130 PA0744 PA2801 PA5329 cdhB PA0988 PA5519 PA0449 PA3741 PA0474 PA5445 PA0968 PA5185
